GO term: protein localization to meiotic spindle pole body
Species: Candida albicans SC5314
Database: Gene Ontology annotations
Description: A process in which a protein is transported to, or maintained in, a location within a meiotic spindle pole body.
Identifier: GO:1902441
Synonyms: protein localisation in meiotic spindle pole body; protein localisation to meiotic spindle pole body; protein localization in meiotic spindle pole body; protein location to meiotic spindle pole body
Parent terms: is a protein localization to spindle pole body; part of meiotic spindle pole body organization
Aspect: biological process
Evidence codes: IEA electronic annotation

Genes annotated directly (3):
- CAALFM_CR04020CA (centrin): acts upstream of or within, IEA
- YPT31 (Rab family GTPase): acts upstream of or within, IEA
- CMD1 (calmodulin): acts upstream of or within, IEA
